Resistance to thyrotropin-releasing hormone syndrome
Homo sapiens, Orphanet rare diseases and associated genes

Resistance to thyrotropin-releasing hormone (TRH) syndrome is a type of central congenital hypothyroidism characterized by low levels of thyroid hormones due to insufficient release of thyroid-stimulating hormone (TSH) caused by pituitary resistance to TRH. It may or may not be observed from birth.

Identifier: ORPHA:99832
Parent terms: is a Central congenital hypothyroidism

Associated genes (1):
- TRHR (thyrotropin releasing hormone receptor): disease-causing germline mutation(s) (loss of function), PMID:20537182 PMID:22851492
